Organism: Mus musculus
Source: Mouse Genome Informatics, Mammalian Phenotype annotations of single-gene genotypes

Genes whose perturbation gives this phenotype (3):
- Trp53 (transformation related protein 53): Trp53<tm1Tyj>/Trp53<tm1.1Umol> PMID:23538418; Trp53<tm1Tyj>/Trp53<tm2.1Umol> PMID:23538418
- Pcsk6 (proprotein convertase subtilisin/kexin type 6): Pcsk6<tm1Rob>/Pcsk6<tm1Rob> PMID:21183657
- E2f1 (E2F transcription factor 1): E2f1<tm1Njd>/E2f1<tm1Njd> PMID:8653789

Further genes annotated to more specific terms (52):
- Acp3 (acid phosphatase 3)
- Ar (androgen receptor)
- Atad5 (ATPase family, AAA domain containing 5)
- Atm (ataxia telangiectasia mutated)
- Bap1 (Brca1 associated protein 1)
- Cables1 (CDK5 and Abl enzyme substrate 1)
- Ccdc80 (coiled-coil domain containing 80)
- Cdc73 (cell division cycle 73, Paf1/RNA polymerase II complex component)
- Cdk5rap2 (CDK5 regulatory subunit associated protein 2)
- Cdkn1a (cyclin dependent kinase inhibitor 1A)
- Cdkn1b (cyclin dependent kinase inhibitor 1B)
- Cdkn2c (cyclin dependent kinase inhibitor 2C)
- Cop1 (COP1, E3 ubiquitin ligase)
- Cul9 (cullin 9)
- Dclre1a (DNA cross-link repair 1A)
- Dnd1 (DND microRNA-mediated repression inhibitor 1)
- Eaf2 (ELL associated factor 2)
- Fancf (Fanconi anemia, complementation group F)
- Fbxo4 (F-box protein 4)
- Fen1 (flap structure specific endonuclease 1)
- Foxo3 (forkhead box O3)
- Fshr (follicle stimulating hormone receptor)
- Fzr1 (fizzy and cell division cycle 20 related 1)
- Helq (helicase, POLQ-like)
- Htatip2 (HIV-1 Tat interactive protein 2)
- Inha (inhibin alpha)
- Kitl (kit ligand)
- Lats1 (large tumor suppressor)
- Ldah (lipid droplet associated hydrolase)
- Mcm8 (minichromosome maintenance 8 homologous recombination repair factor)
- Mcm9 (minichromosome maintenance 9 homologous recombination repair factor)
- Men1 (multiple endocrine neoplasia 1)
- Mlh1 (mutL homolog 1)
- Msh2 (mutS homolog 2)
- Msh5 (mutS homolog 5)
- Msh6 (mutS homolog 6)
- Msmb (beta-microseminoprotein)
- Nbn (nibrin)
- Ndrg2 (N-myc downstream regulated gene 2)
- Nkx3-1 (NK3 homeobox 1)
- Nr0b1 (nuclear receptor subfamily 0, group B, member 1)
- Pten (phosphatase and tensin homolog)
- Rint1 (RAD50 interactor 1)
- Sav1 (salvador family WW domain containing 1)
- Sf1 (splicing factor 1)
- Sirt2 (sirtuin 2)
- Smad4 (SMAD family member 4)
- Sptbn1 (spectrin beta, non-erythrocytic 1)
- Stk11 (serine/threonine kinase 11)
- Tom1l2 (target of myb1-like 2 (chicken))
- Trim37 (tripartite motif-containing 37)
- Tsc1 (TSC complex subunit 1)

Phenotype: increased reproductive system tumor incidence
greater than the expected number of tumors originating in the reproductive system in a given population in a given time period
Identifier: MP:0010287
Synonyms: increased reproductive system tumour incidence
Parent terms: is a abnormal reproductive system morphology; is a increased organ/body region tumor incidence
Child terms with annotated genes: increased uterus tumor incidence (13); increased gonad tumor incidence (39); increased prostate gland tumor incidence (9)
